lysosomal acid lipase deficiency
Rattus norvegicus, Rat Genome Database disease ontology annotations

A lipid storage disease characterized by dyslipidemia and accumulation of cholesteryl esters and triglycerides within various organs that has material basis in homozygous or compound heterozygous mutation in the LIPA gene on chromosome 10q23.31.

Identifier: DOID:0080217
Synonyms: acid cholesteryl ester hydrolase deficiency, type 2; acid lipase disease; CESD; cholesterol ester hydrolase deficiency; LAL-D; LAL deficiency
Parent terms: is a autosomal recessive disease; is a lipid storage disease
Child terms with annotated genes: Wolman disease (1); cholesterol ester storage disease (4)
Evidence codes: ISO sequence orthology; ISS sequence or structural similarity

Genes annotated directly (1):
- Lipa (lipase A, lysosomal acid type): ISO from ClinVar PMID:1056246; ISS from MouseDO

Further genes annotated to more specific terms (3):
Tspo<em1Vpl>, Tspo<em2Vpl>, Tspo
